Organism: Homo sapiens
Source: Gene Ontology annotations
Aspect: biological process
Evidence codes: IBA biological aspect of ancestor; ISS sequence or structural similarity

Genes annotated directly (2):
- ARMC3 (armadillo repeat containing 3): involved in, ISS
- RB1CC1 (RB1 inducible coiled-coil 1): involved in, IBA

GO term: ribophagy
The selective degradation of mature ribosomes by macroautophagy.
Identifier: GO:0034517
Parent terms: is a macroautophagy
